Transcription factor: Foxl2 (forkhead box L2)
Species: Mus musculus
Database: DoRothEA
Confidence scale: A (highest, curated) to E (lowest, predicted from motifs or co-expression)

Confidence A, negative mode of regulation (1):
- Cyp19a1 (cytochrome P450, family 19, subfamily a, polypeptide 1)

Confidence A, positive mode of regulation (20):
Amh, Atf3, Bcl2a1a, Bcl2a1b, Bcl2a1c, Bcl2a1d, Ccl20, Ccl3, Ch25h, Cyp17a1, Fos, Fshb, Ier3, Il11, Nr5a2, Ppargc1a, Ptgs2, Sirt1, Sod2, Tnfaip3
